microRNA set: negative regulation of phagocytosis, engulfment (GO:0060101)
Species: Homo sapiens
Database: miEAA, GO Annotations indirect mature

microRNAs (2):
- hsa-miR-128-3p
- hsa-miR-148b-3p
